Organism: Homo sapiens
Source: Harmonizome dataset ChEA Transcription Factor Targets (part 1 of 2)
Set type: transcription factor
Association: target gene-transcription factor associations from low-throughput or high-throughput transcription factor functional studies
Measurement: association by data aggregation

Genes (4428):
DUSP22, COL4A6, SYN3, CD59, BTBD3, PGAP1, HTR5A, OR10J5, THRB, MMADHC, MT2A, DDX42, TMEM168, NSUN2, DEGS2, SETD2, TOX3, MARCHF4, KCNIP1, REV3L, ST3GAL4, TCEAL4, TFB1M, KRT36, SLC6A2,
FHIP1A, ASAP2, SLC35F1, ADD1, REC114, METTL2A, ZNF81, C7orf25, CLIC4, TRAPPC9, ZNF76, WWP1, RABGAP1L, CABIN1, RASGRF1, USP47, CALML5, PLCXD3, ZNF3, TM4SF4, ADRA2C, SLC10A7, SMIM12, PIK3CG, MNDA,
GTF3C1, ID3, POLL, AMER3, RREB1, THOC1, TSKU, ZNF518B, GLUL, RBMS1, ARGLU1, ABCC12, MYT1L, ELAVL4, S100A10, RIT2, HSPB8, CALN1, FOXO1, CRACR2A, LRTOMT, CYP2A6, SFRP2, KCNA4, NTRK2,
RSPH1, APOLD1, ICA1, FAM178B, FGFR4, CDK5RAP3, ZSCAN16, NFX1, ZNF804A, YAF2, GDF3, ATP2A2, MACROH2A1, SRP9, SYNDIG1L, DLX6, UBE2G1, IL9, CA12, RNF113B, ZFP91, AR, COL3A1, MSX2, LMNTD1,
PER2, SLC1A3, GNL2, CYSLTR1, FAM168A, TNFRSF8, LYZL1, ZSWIM3, KCNMA1, ZNF507, TTN, DUSP5, KCNK5, GPRIN3, HRK, PAK1, KDM6A, SLAMF8, KCNH8, EHF, ZZEF1, CACNA1G, ETV7, CAMK1D, CELF1,
MRPL14, NT5M, LINC01559, OR6P1, SCHIP1, UTP20, DPYD, NUAK2, REG4, AHCYL2, DBT, LSM5, GRIN2A, CBLN1, SMIM3, GCOM1, TGM2, SRL, DUS2, DISC1, OR9G1, VRTN, C2CD3, MICALL1, EYA4,
ZNF830, ADAMTS18, TMEM38B, PRSS12, PRR15, AFAP1, SCARNA3, WASH3P, MACROH2A2, FSIP1, TOR1B, GPR156, ANOS1, UBR4, LZTS1, EPB41L4A, MTCL2, DENND2C, L3HYPDH, ZNF608, RAB6A, CD46, IFT74, RPA3, PNPLA1,
NFKBIA, S100A7A, DENND1B, FH, NBL1, SLC16A6, H2BC12, PDGFD, AQP9, TSPO2, RGS13, SPATA9, ARTN, OPN4, GPRIN2, OR4B1, MIF4GD, HOXD3, KCNT2, ARHGAP40, OSCP1, CSTPP1, DEXI, NADSYN1, TBC1D2,
CFAP68, SPTLC3, EPHB2, ZBTB11, GRIK1, TGIF1, USH2A, DCAF6, CNGA2, SLC2A9, SEC16B, DUSP13B, MTMR12, SLC4A4, EIF3J, UST, SRSF4, FIBIN, RPL21, TTC39B, AKR1E2, SUPT7L, AGBL4, PLAGL1, LEPR,
MLANA, LONRF3, RBBP6, PTPN21, GALNT3, KSR1, NPTX1, TOM1L2, TPD52L1, LORICRIN, P3H2, KIAA1671, SCAMP1, FRG2C, GPR143, MN1, MEP1A, LCE2B, MRGPRX1, TSPAN9, CCSAP, TCEA1, PRLR, ANKRD11, H1-6,
SLC2A14, STK33, SNTB1, BHLHE23, NBEA, PRDM11, SSBP3, AP1S3, GPATCH8, PRMT2IP, BDH1, GMCL1, CTNNA3, C3orf52, CYLD, ZNF695, BICDL1, MTCL1, SPATS2L, YY1, HDDC2, SMAD1, AGR3, C16orf82, FILIP1,
SLC66A1LP, ARHGAP42, PTS, SSBP1, MTERF1, CORO6, BDNF, PRKCI, PTPRM, PDZRN4, RASGEF1B, PRKD1, HTR4, MICU2, GDAP2, ZDHHC17, GPAT3, TRHDE, PLS3, RDX, KAT6B, BEND2, FHOD3, NKX2-1, COPS9,
BRWD1, SGPL1, CD82, COMMD9, H2BW2, NQO2, ZNF568, LINC03040, GLIS1, PRDM14, PGLYRP4, CREB5, CAMTA1, ARHGEF2, PTPRC, GNG2, HS3ST1, CIMAP3, LINGO1, CFAP52, SCAF11, UBC, CYTH1, SACK1A, FHL2,
NCKAP5, MYH10, ITGAE, CHST8, ZIM2, OR10R2, OR5H14, ACSS1, VWA8, CHAF1B, IGF1, KHDRBS2, P2RY14, MAN2B2, NFIB, DCSTAMP, ETV3, GTF3C6, PPP1R16B, MGMT, PTEN, PRRC2C, PLPP4, SPRING1, WSCD2,
SANBR, LTBP2, C8orf34, OR51M1, MITF, OVOL2, PLXDC2, SFN, CNTN1, GARNL3, ERN2, PBK, UBR3, OTX2, CTNND1, WDR44, KCTD4, PGPEP1, VWA3B, RCHY1, COQ4, IRAK2, NODAL, PPP6R3, NEUROD1,
MYOZ2, UGT1A6, SYF2, NHS, TDRD12, LPGAT1, CAPN15, AQP4-AS1, OPTC, SRD5A2, WDR70, CDK17, DPP10, CCDC81, SEL1L, IRF2BP1, PRIM2, SEMA7A, LELP1, TMX2, DKK2, APOB, GPD1L, ROR2, PPP1R21,
CACNA1D, GABRA2, SPRR2F, FOXN1, AGK, ERN1, CSF1, SYT10, PSMA6, SCN7A, PEBP4, SCG2, SUN1, ENO1, ST6GAL1, FAM163A, GAB2, ACBD6, YAE1, SYT16, TSPAN15, DDX51, CLSTN1, EXOC6, IPO8,
MEIG1, HS3ST3B1, ROCK1, STON2, ZNF518A, TGFBI, ZNF618, XPO6, NMNAT3, CKAP2L, FOXP4, MICOS10, DBR1, ZNF148, RFC5, PHF21B, GMNN, SORBS1, CYP24A1, RAP2A, CBX1, ZYG11B, KATNBL1, LAMB3, EPSTI1,
GNA14, ECHDC3, XPO7, TNFRSF21, JAKMIP3, NPBWR1, FAM180A, TNIK, ATP8B1, UTP18, BEAN1, CNTN5, GRIA3, ADAM22, LCMT2, FLOT1, NTN4, CAMKK1, TM6SF1, TMEM33, SYNRG, SEMA5B, NT5DC4, TADA2A, ACP3,
CFAP95, TMEM132B, PTPRU, UNC5C, ZFHX3, ACER3, SIAH2, DDX20, DYTN, DRD2, RPL7, MCF2, MAGED1, ARMC2, GLI3, ADAM28, KIF20B, SLC28A3, MYH9, PRR34, ALDH4A1, GABBR2, CCSER1, PRPF38A, FOXQ1,
TMEM9B, CAV1, SORBS3, DDR2, STAM, ISCA1P1, CEP162, FHL1, CNTN4, GARIN1B, PA2G4P4, GFRA2, RMDN2, PPEF2, SMARCAD1, SNX30, ITGB6, TMEM50A, CES5A, SNRPN, AKR1C4, PTBP2, ST3GAL3, KICS2, LMX1A,
C12orf42, SLC9A2, LDLRAD4, IPMK, MYO1D, PPP1R14C, CCDC112, UNC5A, E2F6, RNF169, ARB2A, SLC25A36, CYP2C9, ADK, SEC61B, BHLHE40, CHGB, GPHB5, APBA2, ODF4, TMEM270, TESC, TMEM51, CAPN8, ATP13A3,
IL36R, ARL14, CACNA1B, GPT2, IL22RA2, FRRS1L, TOLLIP, PADI1, ATAD2B, GALNT14, POLR1A, MRTFB, CCDC140, TMEM39A, SHANK2, RAB11FIP2, PDLIM1, RNF216, MAP2K5, MNS1, PMS2P3, ASCC3, SCN11A, ZBTB34, KRT13,
CPNE2, GYPE, SPTLC1, LOC388882, PRR16, KSR2, NXN, RFX7, FAF2, GYPC, HTATSF1, ACTA2, ZNF18, PRDM1, LAMC1, PLCB4, NHERF1, WARS1, SSTR4, SLC22A12, SH3RF1, BEX3, WDR13, TYR, KLHL25,
RGS6, EEPD1, CYP1B1, BNC2, BRINP3, LIN28B, HS6ST2, ZBED5, TBL1XR1, CMYA5, OPRK1, TES, EHBP1, MDFIC, DIP2B, ZBTB17, ALG14, TBCA, DUSP14, SOX17, ZDHHC11, CD109, TMEM185A, DIAPH3, BABAM2,
ATXN1, EGFL7, SOBP, HELZ, PRMT8, MED10, CCR4, COG3, CTLA4, RGS1, LRIG2, MCTP2, SMIM43, GLS, CWH43, DNASE2B, SLCO2B1, ST8SIA4, LRP12, GJA5, KCNV2, C3, MXD4, OR6S1, PCSK2,
OR10V1, SNX11, GRHL3, CCNG1, SAXO1, TENM4, SLC16A9, KIF21A, CCSER2, FAM181A, SELENOF, ABCA12, C20orf202, GOT1, GPR45, H3-7, TMOD3, CDYL2, HPSE2, HMGB4, BLCAP, PALS2, ANXA1, TCEAL8, BARX2,
LGR6, SETBP1, P2RY10, SLC6A1, MTMR11, TBX5, PRDX6, GNG4, NRXN1, COA5, SHROOM3, CPNE8, GTF2H2, SIX3, TAS2R1, ISL1, MACROD2, AP2M1, ZNF460, UGT1A7, LRRC4, DHX57, UGT1A8, GRM8, SERF1A,
ST7, TOR1AIP1, KMT5B, TRIP10, ZNF683, ATF7IP, FILIP1L, ZNF792, OCLN, NPAP1, MEGF11, TTF1, CYFIP2, CACNG7, PTCD2, FST, SGCA, AGPAT1, BMPR2, DNAJB12, H2BC5, TTC7B, RAD18, GYG1, SIK3,
TLE3, PIR, MBD5, PDC, SLC4A11, BRINP1, SMPX, NANOGP1, GABRA3, PARD3B, SPATA6, MOB3C, QSOX1, CLCA4, TM4SF18, CDKN1A, ZFP36L2, MTUS1, A1CF, REEP3, GPD2, STPG2, ERMN, ST8SIA5, SACM1L,
SSBP2, PAFAH2, LRP1, CCDC47, LINC02817, PTPRJ, ZFPM2, STC1, DHX15, OTUD7B, KRT75, RHOB, RNF220, OR5AK2, ACOX3, ADAMDEC1, ATP1A1, SERHL2, LDLRAD3, RIN3, TCF21, ARL14EP, GSDMC, GRIK3, RIN2,
PDCD1LG2, CENPO, WWTR1, LEMD3, RPL22L1, SAMD11, LYSET, SPTBN5, CAPN13, ZNF14, JUND, GCNT2, PIGU, PABPC1, ATRNL1, HOOK3, RUNX3, PHF13, TMEM160, CAB39, ATP6AP1L, RETREG2, ZBTB16, ZNF718, GALNT17,
MYD88, POU3F3, CEP20, YARS1, CDH8, USP2, FRMD3, UHMK1, SNRPE, SNRPF, PTPRT, CD151, RHOU, MMP12, ZIC1, FGF8, DNTT, KLF6, UGT1A9, FBXL3, LRATD1, ZNRF3, MAP3K8, SERTAD2, DGAT2,
CLDN1, CWF19L2, PRKCB, MLLT10, TSPAN2, FAM9C, FAN1, RFX4, RBL1, PPP2R1B, CSAD, MRPS25, IFT70A, EPB41L1, WASH2P, G0S2, IL12B, LMCD1, PCDHA1, GLCE, CEP44, HSD17B4, CACNB3, SLC44A1, ATL2,
HMCN1, GPC6, ANGPT1, UPB1, RAC2, PDZD2, GALNT7, ARMH3, ZNF831, DYNLRB2, ELMO1, GINS3, LACC1, NAA25, RDH10, TPTE, B9D1, TBC1D14, FGD6, SCIN, KDM1A, ROS1, SUCLG2, WASHC5, LAMA2,
MAP3K3, ROBO1, CP, FASLG, DIS3L2, SOX6, LEFTY1, MYRFL, HRNR, MEGF9, DCTN3, CDC42EP3, ZBED2, C1GALT1, OR1G1, EGFR, MANEA, KIAA0319L, DNAH9, SLC35A3, RAB37, KCND2, TMEM132D, TMEM87B, GAS2L1,
RTL8B, VPS53, NUP93, PDZK1IP1, SMYD2, PNPLA2, POU4F3, FAM234B, TMEM260, IQGAP2, SFRP1, SORCS3, SPRR2G, LRRC8B, BASP1, ADARB2-AS1, L1TD1, STPG4, SMAGP, SLC4A1AP, NRCAM, SEPTIN5, PAX6, PCTP, PNPLA7,
ADGRA3, ARHGAP26, GALNT18, SLC20A2, DDAH1, MTHFD1L, DHX9, SOX9, CHRM2, STIM2, C6, PLCZ1, TOMM7, CELA3B, DIP2C, SLC35F3, KCTD8, EPAS1, CRB1, LBH, VPS72, LRRN3, ARHGAP18, RPL10L, IL10RA,
ERG, HTRA1, MAN1C1, AKAP13, SLC34A2, METAP1, UCK2, IRF2BP2, FCRL4, ETFB, DNAAF9, VDAC1, PLEKHG7, ANXA5, SNRPD3, CCDC88A, GTPBP4, HMGCR, PSMF1, FAXC, ZBTB33, ASAP1, ALMS1, MAGEE2, SLC26A8,
PENK, BLOC1S6, GGTLC1, LMF1, SLC1A1, HTR7, TNP1, PYGB, AKNAD1, FBXW2, NUTF2, HSD11B1, SATB2, CCDC25, HCCS, SEMA5A, CADPS, S1PR3, GRIA4, DPH6, MYO10, LRP2, USP3, PARD3, DCAF5,
SPATA31G1, IRX4, CRACD, IMPG2, ACSS3, SPATA31B1P, MFSD6, ALOX5AP, ERC2, ARPP21, NAA38, KCNJ15, ZNF366, MAP10, SLC6A11, DPYS, SP8, TRMT9B, SV2B, TRIM34, RAB40AL, DDX10, GNS, DMAP1, SPTLC2,
MGAT5, GGPS1, PRDX5, KL, ADAMTS6, RNF38, ERI1, FOXP1, CGGBP1, ZBTB20, CTXN3, SAMD9, ZC3H12B, GRAMD2B, DENND5A, DORIP1, UBN2, NDFIP1, LRRC30, WDR43, PUM3, L2HGDH, PSEN2, TNFSF11, CHRM3,
MDH1, ZMAT4, CHD6, FAM86C1P, CACNB2, SLC22A23, JAK2, SLC14A2, PLS1, MOCS1, RGS17, BCKDHB, EEIG2, PYCR2, ANKRD42, PRXL2C, CCDC102A, RAP1GAP, CFAP58, PTRHD1, BTBD19, SHISAL2A, KRT28, MILR1, KCNH7,
GARIN6, LCA5L, CNBD1, MDN1, HTR2C, ATG4C, CELF2, TMX4, SFXN1, TMA7, PTPRN2, SPTAN1, CBLL2, DMTF1, LEFTY2, TRARG1, IL1RAPL1, GAB1, RUSC2, GFRA1, PLCXD2, IRAG1, LINC02860, ITGA11, COL28A1,
CDC42BPA, POLR1G, VCAM1, TSEN2, TAB3, DDX47, MAPKAP1, KCNB2, LRRTM1, METTL2B, LOC284379, ESRRG, CD83, EPG5, LMO1, ZNF385D, FAH, TXN2, ST8SIA2, PLEKHG6, NTRK1, FLRT3, SH3TC2, BTBD16, SOWAHC,
GREB1L, KDM8, TMPRSS11B, MUC16, RAD51B, UTS2, CAP2, KIAA0232, GPR37, PDZD8, ZNF670, CCDC92, GRIA1, GAP43, FAT2, GRPR, CXorf66, LGALS3BP, ARL9, GEMIN8, DUSP4, MACF1, ERC1, MAOB, HMGA2,
POU2F1, SLC22A16, PARM1, DOP1B, SERPINE1, COL6A3, CISD1, SACK1F, SIGIRR, STARD13, MYOM1, SPATS2, ADGRF5, FYB2, NRP1, TOP3B, GPM6B, ARK2C, PJA2, KIF26B, GSC, CDC73, ZBTB38, SRSF8, AGR2,
MGAM, TTC28, CLPB, BCAR3, TIMD4, DENND4A, EBF2, PDE4B, USP42, SERPINA10, HINT3, SHLD1, OAT, KIF13A, USP54, THRAP3, LYG2, ASXL3, BCAT1, DAPK1, RXRA, RPL27, TRAF3IP2, ACTL8, DPM1,
KCNS3, OCA2, CEMIP2, HPDL, TMEM125, APCDD1L, TSPAN19, CLDN2, FSTL1, MSI2, MAP2K1, POU5F1, ZC3H18, GATA6, HEMK2, MAST4, CHI3L2, SPSB4, ZCCHC7, CBLN4, CALB1, LTBP1, TP63, TMEM92, INF2,
ITGB1, SAMD4A, GPR12, CDK14, NR3C1, PTGFRN, SOCS7, EMP2, DLGAP1, NRG4, VGLL3, SNAPC5, ANKRD44, GRHL2, NSMCE2, PAPPA, MARK1, CTSC, NHLH2, VTI1A, RALYL, PLAUR, CETN1, POTEA, GRID2,
KCNG4, ZCCHC14, LAPTM4B, AVL9, RABIF, SYTL5, AGTR2, SNORA37, ID1, HDGF, DOCK8, PROX1, SGMS2, C4BPA, CDC7, MINAR1, ETFRF1, TSPAN33, PPP1R14A, ROBO2, C8B, PPIP5K2, CNDP2, TP53TG5, ZC3H3,
CLXN, CDYL, ILDR1, EDA2R, TFDP3, ESR1, XYLT2, KCNC3, ARHGAP31, SLC3A2, POSTN, RAB3IP, ETV3L, FBXO34, TREM1, TTYH3, SPAG16, EML4, TENT4A, MGAT4C, OR5M8, ADAMTS8, PJA1, SRI, PAG1,
INPP4A, H2AC18, GKAP1, ZNF597, PIM1, ZNHIT3, SLC16A4, GABRG3, RAB33A, ADCY9, DDIT4, PBOV1, RAX, EDARADD, SEPHS1, PAX7, INPP4B, CUL4A, SLC38A8, OXCT1, ZBTB40, FBXO21, SGCD, DCUN1D4, XKR9,
NRP2, TRAF3IP3, SNORD93, LHFPL1, WSCD1, DEFB133, EIF5, ITIH5, CASK, SIPA1L2, STING1, NIPBL, C11orf42, DNM3, POU3F2, CABP5, TMEM267, SIX6, RGPD4, PCNA, SLC35A5, WT1-AS, SLC39A11, NR6A1, HAPSTR1,
DUSP26, ZNF596, RBM39, GCM1, ECI2, C21orf91, PROM2, SPTBN1, SFR1, PPP4R2, RMP64, NKX2-3, RYR2, GNA12, ZEB1, MMAA, RFPL2, ULK2, ZNG1E, AHCYL1, ZSCAN5B, CDKN3, PPM1A, CUZD1, RASD1,
INTU, INPP5F, GIMAP4, PAQR5, CD1B, NAV2, HACD2, MOGAT1, TMEM158, HEY1, NFASC, CPEB4, DNAJC27, CCDC125, LIX1, CACNA2D3, SPHKAP, ZBTB1, NFKB1, FAM9B, DCAF12L2, EPHA6, KMT2E, HERC1, ILDR2,
ENOX2, NHLRC3, DNAJC1, ADORA2B, SPIRE1, RETREG1, COL18A1, TUT7, KANSL2, WDR75, FBXO9, SNX27, SCN4B, NCOR1, RASGRP1, SPAG17, DUSP16, KAT6A, PDE1C, VPS54, LDHA, LITAF, METTL24, FGFR2, ASH2L,
WDR54, POFUT3, TCF4, ADAMTS17, E2F3, STK40, BARHL1, ZNF32, SUSD1, LPIN3, IL37, SNHG29, CHST3, SEH1L, ARHGAP24, MLYCD, POTEB, CTNNBL1, VSIG8, ZNF92, ARID2, FGF12, FNBP1L, IRX6, ITGAD,
SLC25A31, DDHD1, TNNC1, CCNA1, TNR, RNF7, SLC3A1, CFLAR, PRKCQ, GFOD3P, PIPSL, FBXL7, CPQ, KIRREL1, TMCO4, ALPK2, AKR1C2, OPCML, CALM3, LPP, PLXNA1, TNFRSF9, SYNE3, RTN4RL1, MAST2,
FBXO31, OPA1, OSBPL1A, AMMECR1, DCTN5, ZC3H13, ITGA9, MTX3, NF2, ATPAF2, INSR, RAB32, PTPRA, TREH, DNAJC10, KDR, FBXW8, COL21A1, ADGRL3, FAM13C, ZNF410, C2orf76, HIF1A, CYRIB, CBX3,
MRPL36, CNN1, AKT2, NUP210L, PIGM, SDCCAG8, C14orf93, SPSB1, TNFRSF10D, AGPAT3, PLAC1, ST6GALNAC5, NAT2, ABI3BP, ALK, SUMF1, AFF1, PTGS2, ITGA6, GPBP1, PHC2, HSD17B6, YPEL5, TMEM150C, RUFY4,
SMIM19, PAPOLB, SAMTOR, LCA10, PSMD5, SEM1, TIPE3, LRCH1, CNTNAP2, RNF217, FAT3, NXPH1, KLHL1, DNAJC6, COX7B2, ATAD2, SYNM, PAPPA2, CNGA3, GBP5, NMUR2, EYA3, KCTD6, MAP9, ZNF384,
IL17RD, PLEKHA7, BEND3, IL33R, FAM177A1, OXER1, KRT17, PPRC1, GDA, SMAD7, LINC00303, PFDN1, COL8A1, CLDN18, MDC1, SNORD97, EPB41L2, SNUPN, MOB3B, SRGAP2, SEMA3E, EFCAB7, DNM2, NAA11, GRAP2,
TOPAZ1, RASSF2, BOD1L2, SBSPON, NBEAL2, RPH3A, OPN5, TSN, ENPP2, TRIP12, SLC24A5, ARHGAP22, GPC4, OASL, SSTR1, CMTM8, MID1IP1, MAP4, LGALS2, EHD3, NKAIN3, GRIA2, LRGUK, NAP1L5, RNASE10,
KIAA1549, RNF5P1, SIM1, VWC2L, ARID3B, ATP1B1, NECTIN1, NCKAP1, GAPVD1, MRI1, CCDC97, RYBP, FSTL4, GRM7, EGFLAM, RIT1, DIDO1, NRDC, DYNC2H1, C9, FBXW12, FZD2, HNF4G, TMEM63C, CYP26C1,
TPM1, LUC7L2, ADM, MTMR2, MAGEC3, CMTR1, C5orf34, ZFC3H1, FREM2, BET1, KLF3, CD300E, ADTRP, OR10P1, NAMPT, LCP2, DAB1, DTD2, MMP20, PTCHD3, IGF2BP1, FBXW4, MUC20, PEX13, PLCH1,
RAP1GAP2, DNAH7, SMOC2, C2CD4B, PMS1, CCDC171, CD200R1L, RTN4, NOG, PSMB5, HCAR3, MED27, MMP10, KCNF1, ABCB1, CISH, SREBF1, CHN1, MANBA, HSD17B12, RBPJ, ANGPTL3, NRIP1, SLC30A7, IL18R1,
ATP1B3, THADA, FHIP2B, KIF5B, FLNB, SMC3, MORN5, NTMT2, PDE11A, ATP5MC2, LY86, ZSWIM4, G3BP1, SLC38A2, TTC39C, FMNL3, TMEM215, CLINT1, PROSER2, CASP1, COL25A1, HEXB, SPINK7, ADAT1, GNAL,
RXRG, AVEN, COPZ2, ETNK1, UBR1, SYNPO, PKP4, FLVCR2, RNGTT, SRGAP1, ACOT9, TPD52, TMEM200C, LINC01465, PACS1, TALDO1, CCDC32, SMARCA2, FAM171A1, HIVEP3, SERGEF, LMO3, COMMD8, H2AC17, SLC44A5,
TACR1, ZFHX4, DAP, SHROOM1, HS6ST1, PCDH19, KRT14, AKIRIN2, GANAB, FAT1, AKAP6, SMAP1, STX16, NFE2L2, GPR39, WDPCP, PCDH1, PIK3R6, CNNM1, EMP1, CLSTN2, NFE2L1, FAM131C, RBM20, TMPRSS5,
FZD8, SERPIND1, NFATC3, BAHCC1, NPM3, TRPM3, TNRC6B, DLX1, F2RL1, ATP2B2, KATNIP, WWC2, PDGFRA, PDZK1, FRY, UBE3B, MAPK13, SLC12A6, LINC02694, ZNF630, AADACL4, LIMK2, SH3BP5, AXDND1, CACNA2D4,
NSG2, HEATR6, ZC3H18-DT, ELOVL2, KCNJ12, GUCY2D, EDN3, MYO1A, NOL4, FAM107B, FOXA2, MAGI3, TSPAN18, PPM1H, NDUFB4, STAT4, HADH, TPRA1, BCL2L1, RSRP1, PTX3, OTULIN, TJP2, RUNX1T1, SNORD81,
ERI3, SPRY2, FAM161A, TTI1, ABCB11, LRFN2, RGMB, UNC79, CCDC191, LIFR, B3GLCT, ARHGAP20, TANK, GCC1, SLC8A1, SPATA18, KLF5, AOPEP, PCDHB1, JARID2, ZNF35, GABRR2, HNRNPF, NEBL, TMC3,
TDRD5, BMPER, FRS2, ATP8A2, DSCR8, SALL4, ELL2, EMX2OS, DDX28, SLC4A8, TRIM43B, RIOK1, STAG1, ZNF184, PIK3C2B, BCL11B, FUBP3, RBM24, PXK, SNX13, EIF3L, ZC3H14, RAP2B, MRPS6, GC,
CCNL1, PDCD6IP, ZNF207, RPS29, SH3RF2, KLF7, PRPH, MMD, TMCO5A, DNAJB2, GORAB, DUSP6, CPNE4, ST6GALNAC2, ETS2, PODXL, AKR1C8, ZBTB8A, AKIP1, PRAG1, HMGXB4, SPOCK3, KIFC3, SULF2, OR56A1,
PMCH, FAS, ATF6, FAM169BP, PATZ1, TOMM20, TMEM14A, NRG1, PDE9A, HMGB3, CHP2, MRPL18, HEXA, TRAM2, HOMER1, CLEC16A, BLMH, FANK1, TIMP4, VEPH1, ANXA13, YLPM1, LRRC43, AMOTL1, SRPX2,
DLG2, MICU1, MRGPRX2, MGST2, ERRFI1, ELK1, GNG12, FKSG49, GRM4, TANC1, PLXNC1, SNX9, REG3A, TARS1, CHP1, RNASE11, PRDM2, LINC02903, ADGRD1, DGKB, FN1, CLRN1, FBXW11, EPC2, ZNF114,
CLK2, PCM1, KIT, NTM, SLC10A2, SBF2, VDAC2, GFPT1, UBA1, TP53BP2, IFI44, PCBD2, FGF1, PPP1R15B, CEP120, PDYN, ENTPD4, DUSP10, PARP1, PPP1R3C, DNHD1, PCARE, ALDH1B1, COL24A1, MORF4L2,
ATXN7L2, PSMD6, ANXA4, KCND3, NAA60, MSANTD3, SENP5, ADGRE3, MTIF2, HOXD13, PCMT1, TMEM65, TRIM32, FSHB, CCN2, PDIA6, DIPK2A, TMPRSS12, PFDN4, ASTN1, SAE1, PON1, OTOL1, RRS1, LRRN2,
MRPS18A, KCNQ1DN, ARHGAP28, RAPGEF1, NBPF12, ANO10, C1orf116, FBLN5, TMEM74, DSCAML1, PAX4, CNTN6, HYCC1, ZNF354B, BAK1, SHC3, LPIN1, CCNY, CMTM3, DCUN1D1, ARHGEF10, CT55, BCAS2, KLF10, RTL4,
LRMDA, RNF144A, PATJ, CSNK1G3, PRICKLE1, ETFA, PELI2, PLN, CALCR, PLXNA2, MTAP, ANKFY1, NFATC1, RBM45, FHL3, XYLT1, TMEM116, NXPH4, CWC22, PLBD1, NT5DC3, OAZ2, SMG9, GUCA1C, AGER,
TMEM86A, MAP3K13, EPN2, MED14, LTBP3, ATP13A5, RIIAD1, RNF130, ARHGEF11, SUSD4, PTPRZ1, CPS1, EXO1, AVPR1A, COX10, TDRD7, TMEM154, CHD1L, INTS9, IFIT3, PPP1CB, FEM1C, COL6A5, LY6G6E, MKKS,
TET2, RUBCN, TCP1, RNF157, EPHB4, BTAF1, GPR101, GLIPR2, AP3M2, TRIOBP, CUBN, JADE1, MISP, RANGRF, LMBR1, SALL1, PDE2A, SGK3, BCAM, ST3GAL2, TMEM209, NRXN3, UGT2B10, E2F7, THOC6,
UBL4B, CDK6, BRD7, THBS1, CHM, BLOC1S2, ZFAS1, DNAJC15, UPF3A, GALNT10, CEP43, KCNJ16, C10orf90, SEC24D, GUCY1A2, SHANK1, SLC5A3, KRTAP17-1, SSPN, PXN, BIN3, SELENOT, SLAMF1, MX2, TRPC4,
SLC28A2, PLEKHM3, BCR, CRYBG3, TOMM40, POC5, ERGIC1, ZNF587, MPC2, RASL11B, SCGB1A1, HMGN1, IL1B, NCAM1, LIN7C, SNX18, CERS6, CLEC14A, AKIRIN1, LRRC17, CMIP, LINC01121, NALCN, OSBPL2, LDHB,
SLC12A8, ACTC1, NUFIP2, ANKIB1, SNORA59B, BMP4, UCP1, ASIC2, GLRX3, OGN, TMEM132C, EXOSC3, VEGFA, MSH6, ACOXL, NIBAN1, CHN2, DCC, KLHDC7A, COQ6, DCP1B, KHDRBS3, NEDD9, CRY1, RPGRIP1L,
RPGR, NKX6-1, WNT5B, CDH13, CFAP36, PPIF, BCL2L10, SMARCD1, SLC16A5, PSD3, CST5, ZNF496, DNMBP, SNRPB, SMAD2, BTBD8, LIPH, DERA, CRISP3, POGLUT1, ZFPM1, CLVS2, HTT, CRISPLD1, RPRM,
LRRK1, SNAI2, TAFA2, ATP2B1, TLR5, PXT1, CADM3, PACSIN2, CACUL1, GOLGA7B, NOS1AP, CAPZA3, NLGN1, ODC1, NPVF, DIS3L, NREP, COL23A1, MATN1, SLC7A5, SPRR1B, ATXN8OS, MYO5B, AXIN2, PHLDA1,
TBCEL, DGKH, UCN3, BBS5, BCAS1, KAT14, TSG1, CSDE1, PEF1, SOCS5, MTCL3, PROM1, NCR1, FURIN, DSC2, SCML2, HNRNPM, DGLUCY, BAMBI, TNS1, PCED1B, AIG1, DLG5, ZBBX, NEK2

Gene list: SMAD4
SMAD family member 4. This gene encodes a member of the Smad family of signal transduction proteins. Smad proteins are phosphorylated and activated by transmembrane serine-threonine receptor kinases in response to TGF-beta signaling. The product of this gene forms homomeric complexes and heteromeric complexes with other activated Smad proteins, which then accumulate in the nucleus and regulate the transcription of target genes. This protein binds to DNA and recognizes an 8-bp palindromic sequence (GTCTAGAC) called the Smad-binding element (SBE). The Smad proteins are subject to complex regulation by post-translational modifications. Mutations or deletions in this gene have been shown to result in pancreatic cancer, juvenile polyposis syndrome, and hereditary hemorrhagic telangiectasia syndrome. [provided by RefSeq, Oct 2009] (NCBI Entrez Gene Database, 4089)
Link: http://www.ncbi.nlm.nih.gov/gene/4089
